NFATC2 (nuclear factor of activated T cells 2)
Homo sapiens, ChEA3, GTEx co-expression library

Content: the 300 genes whose expression follows the factor's most closely across GTEx samples

Co-expressed genes (299):
ITK, CD96, ZAP70, ARHGEF1, TIGIT, PYHIN1, AKNA, KLRK1, IL10RA, CD6, CD247, ITGAL, SH2D1A, CARD11, CNOT6L, FASLG, CD3E, CD8A, FLT3LG, NFATC1, TXK, RASAL3, LCK, INPP5D, TBX21,
CD2, KLRB1, CD5, ABI3, DENND1C, FCRL6, SIGLEC17P, IKZF1, IL12RB1, ICOS, ANXA2R, TMC8, ZNF831, CD7, NLRC3, CD40LG, WIPF1, SH2D2A, GZMK, KLRD1, RUNX3, ZNF80, UBASH3A, LCP2, PTPRCAP,
PATL2, KLRC4, ARHGAP4, CD3D, SIPA1, LY9, HSH2D, ZNF394, PCED1B-AS1, PRF1, SAMD3, PRKD2, CD3G, LAX1, CRTC2, IL2RB, NMUR1, CTSW, TRAT1, TRAF3IP3, KLRF1, CD28, CD160, GPR171, PRKCH,
ARHGAP45, TCF7, GZMM, DOK2, SLFN12L, PTGER4, SP140L, SLA2, TAGAP, CD244, PLCB2, CCR4, CCR5, SIRPG, ICAM2, UCP2, NCR3, KLRG1, TBC1D10C, HLA-F, CXCR4, CD37, SCML4, RASSF1, HLA-B,
ARL4C, NLRC5, SYTL3, GZMB, NKG7, RNF166, GZMA, CD8B, PARVG, HLA-A, CTLA4, KCNA3, TMC6, MPEG1, HCST, FLI1, LINC00402, ZBP1, CD69, ETS1, RHOH, TNFRSF1B, XCL2, GZMH, IL2RG,
BTN3A1, MAN2B1, ELF4, APOBEC3D, FCMR, ISG20, RASGRP2, CYTIP, FMNL1, GVINP1, CD4, STK10, FXYD5, GRAP2, IL24, PIK3R5, MFNG, DOCK8, TGFB1, GTPBP1, LINC02481, SLFN13, TSPAN32, ITGB7, GFI1,
ATP2A3, KLRC1, ACAP1, STK17B, NFKBID, ADGRG5, SP2, PHF12, SP140, CORO7, ELF1, DOCK2, RHBDF2, KLHL6, HLA-DPB1, FAM117A, CD84, MAP3K2, AOAH, LSP1, BTN3A2, KIR3DL2, BCORP1, LINC00861, RRN3P2,
DENND2D, PTGDR, UBA7, GIMAP4, SIGIRR, XCL1, RELA, CXCR5, SEMA3F-AS1, ARHGAP25, SLAMF6, TYK2, PDCD1, RCSD1, CASP10, MATN1-AS1, LAT, MAP4K1, CSRNP1, TAPBPL, SNORD10, GNLY, TTC13, GIMAP1, LAG3,
KIR3DX1, SMCHD1, KDM6B, HECA, TMIGD2, CARINH, TNFRSF4, SHISAL2A, ERICH1, CD1C, HLA-DMA, PARP8, CLEC10A, CMTM7, ANKRD44, ITGB2-AS1, LTB, IL27RA, PLAUR, THEMIS, LIM2, HAVCR2, RELT, PPP1R15B, DEF6,
GIMAP5, CACNA1C-AS2, SH2D1B, PLK3, HLA-DMB, NCR1, LINC00892, COPS7A, HLA-DOB, FCGR3A, BTN3A3, ARL6, KIR2DL3, BTG1, TNFRSF14, CDC42SE1, CD101, TCIRG1, NRROS, NINJ1, P2RY8, TTC24, SASH3, HCP5, TEP1,
RNF125, CCDC88C, HLA-DQB1-AS1, KIR3DL1, PTPRC, ADA2, CD300A, RUBCNL, PTPN7, LINC02384, SNORD35B, SP110, CYBB, FBXW4P1, FCGR2B, CXCR3, NIBAN3, FERMT3, ARID5A, PLEK, GNGT2, ARHGAP30, C11orf21, MYO1G, OSM,
GPR174, TLE3, THEMIS2, UNC93B1, LIMD2, ADGRE5, MAP3K8, DENND3, ZBED8L, TNFSF8, GSAP, PSMB8-AS1, FGD2, BTRC, PSME1, THAP10, CHST12, CASP8, PXN-AS1, PCED1B, STX4, MED15, LINC02325, H1-3
